Nthy-ori_3-1_cell
Homo sapiens, Enrichr library Jensen TISSUES

Set type: genes or proteins expressed in a tissue or cell type
Resource: http://tissues.jensenlab.org/

Genes (10):
COPZ1, CPNE1, ERN1, MIR4299, MIR618, SEC23A, SNORD94, ST6GALNAC4, TAS2R38, TAS2R42
